neuromuscular process
Homo sapiens, Harmonizome dataset GO Biological Process Annotations 2025

Any process pertaining to the functions of the nervous and muscular systems of an organism. (Gene Ontology, GO_0050905)

Link: http://amigo.geneontology.org/amigo/term/GO:0050905
Set type: biological process
Association: gene-biological process associations from curated gene annotations
Measurement: association by literature curation

Genes (21):
- ACD (ACD shelterin complex subunit and telomerase recruitment factor)
- AGTPBP1 (ATP/GTP binding carboxypeptidase 1)
- CHRNA1 (cholinergic receptor nicotinic alpha 1 subunit)
- CHRND (cholinergic receptor nicotinic delta subunit)
- CLN3 (CLN3 lysosomal/endosomal transmembrane protein, battenin)
- DCANP1 (dendritic cell associated nuclear protein 1)
- DCTN1 (dynactin subunit 1)
- GCH1 (GTP cyclohydrolase 1)
- HOXA1 (homeobox A1)
- KCNA1 (potassium voltage-gated channel subfamily A member 1)
- MYCBP2 (MYC binding protein 2)
- NEUROG1 (neurogenin 1)
- NRXN1 (neurexin 1)
- PAFAH1B1 (platelet activating factor acetylhydrolase 1b regulatory subunit 1)
- PRRT2 (proline rich transmembrane protein 2)
- REST (RE1 silencing transcription factor)
- SHANK1 (SH3 and multiple ankyrin repeat domains 1)
- SHANK3 (SH3 and multiple ankyrin repeat domains 3)
- STRA6 (signaling receptor and transporter of retinol STRA6)
- TIFAB (TIFA inhibitor)
- UBA5 (ubiquitin like modifier activating enzyme 5)
